Organism: Rattus norvegicus
Source: Gene Ontology annotations
Aspect: molecular function
Evidence codes: ISO sequence orthology

Genes annotated directly (2):
- Cpeb2 (cytoplasmic polyadenylation element binding protein 2): enables, ISO
- Ikzf1 (IKAROS family zinc finger 1): enables, ISO

Further genes annotated to more specific terms (21):
- Atxn1 (ataxin 1)
- Cirbp (cold inducible RNA binding protein)
- Dazap1 (DAZ associated protein 1)
- Dis3l2 (DIS3-like 3'-5' exoribonuclease 2)
- Fmr1 (fragile X messenger ribonucleoprotein 1)
- Hnrnpc (heterogeneous nuclear ribonucleoprotein C)
- Hnrnpu (heterogeneous nuclear ribonucleoprotein U)
- Khdrbs1 (KH RNA binding domain containing, signal transduction associated 1)
- Khdrbs2 (KH RNA binding domain containing, signal transduction associated 2)
- Mcrs1 (microspherule protein 1)
- Msi1 (musashi RNA-binding protein 1)
- Msi2 (musashi RNA-binding protein 2)
- Pabpc1 (poly(A) binding protein, cytoplasmic 1)
- Pabpc4 (poly(A) binding protein, cytoplasmic 4)
- Patl1 (PAT1 homolog 1, processing body mRNA decay factor)
- Pnpt1 (polyribonucleotide nucleotidyltransferase 1)
- Rbm11 (RNA binding motif protein 11)
- Rbms3 (RNA binding motif, single stranded interacting protein 3)
- Rps7 (ribosomal protein S7)
- Ssb (small RNA binding exonuclease protection factor La)
- Ssbl1 (small RNA binding exonuclease protection factor La like 1)

GO term: poly-pyrimidine tract binding
Binding to a stretch of pyrimidines (cytosine or uracil) in an RNA molecule.
Identifier: GO:0008187
Parent terms: is a single-stranded RNA binding
Child terms with annotated genes: poly(U) RNA binding (20); poly(C) RNA binding (1)
